GO term: D-xylose metabolic process
Species: Drosophila melanogaster
Database: Gene Ontology annotations
Description: The chemical reactions and pathways involving D-xylose, a naturally occurring plant polysaccharide.
Identifier: GO:0042732
Synonyms: D-xylose metabolism
Parent terms: is a pentose metabolic process
Child terms with annotated genes: D-xylose catabolic process (3)
Aspect: biological process
Evidence codes: IEA electronic annotation

Genes annotated directly (3):
- CG3534 (uncharacterized protein): involved in, IEA
- CG3544 (uncharacterized protein): involved in, IEA
- Uxs (UDP-xylose synthase): involved in, IEA

Further genes annotated to more specific terms (3):
CG13280, CG3609, CG3597
